cystic kidney disease
Rattus norvegicus, Rat Genome Database disease ontology annotations

A kidney disease that is characterized by the formation of cysts (fluid-filled sacs) in and around the kidney.

Identifier: DOID:2975
Synonyms: cystic kidney; cystic kidney diseases; cystic kidneys; Cystic Renal Disease
Parent terms: is a kidney disease
Child terms with annotated genes: Senior-Loken syndrome (11); renal-hepatic-pancreatic dysplasia (2); autosomal dominant tubulointerstitial kidney disease 1 (1); Meckel syndrome 12 (1); polycystic kidney disease (128); Joubert syndrome 1 (32); Joubert Syndrome 2 (1); Joubert syndrome 4 (3); Joubert syndrome 7 (3); renal cysts and diabetes syndrome (5); ventriculomegaly - cystic kidney disease (1); cystic renal dysplasia (13); nephronophthisis (52); Medullary Sponge Kidney (1); Multicystic Dysplastic Kidney (26)
Evidence codes: ISO sequence orthology; ISS sequence or structural similarity

Genes annotated directly (53):
- Alg6 (ALG6, alpha-1,3-glucosyltransferase): ISO from ClinVar PMID:25741868
- Alg8 (ALG8, alpha-1,3-glucosyltransferase): ISO from ClinVar PMID:19688606
- Alg9 (ALG9, alpha-1,2-mannosyltransferase): ISO from ClinVar PMID:25741868
- Ankrd11 (ankyrin repeat domain 11): ISO from ClinVar PMID:25741868
- Anks6 (ankyrin repeat and sterile alpha motif domain containing 6): ISO from CTD PMID:23793029
- Arl13b (ARF like GTPase 13B): ISO PMID:27153923
- Bbs10 (Bardet-Biedl syndrome 10): ISO from ClinVar PMID:25741868
- Cc2d2a (coiled-coil and C2 domain containing 2A): ISO from ClinVar PMID:16199547
- Ccnd2 (cyclin D2): ISO from ClinVar PMID:25741868
- Cep290 (centrosomal protein 290): ISO from ClinVar; ISS from MouseDO
- Col4a1 (collagen type IV alpha 1 chain): ISO from ClinVar PMID:28492532
- Col4a3 (collagen type IV alpha 3 chain): ISO from ClinVar PMID:25741868
- Dhcr7 (7-dehydrocholesterol reductase): ISO from ClinVar PMID:11241839
- Dnajb11 (DnaJ heat shock protein family (Hsp40) member B11): ISO from ClinVar PMID:25741868
- Dstyk (dual serine/threonine and tyrosine protein kinase): ISO from ClinVar PMID:27657687
- Ep300 (EP300 lysine acetyltransferase): ISO from ClinVar PMID:25741868
- Ercc4 (ERCC excision repair 4, endonuclease catalytic subunit): ISO from ClinVar PMID:20221251
- Fat4 (FAT atypical cadherin 4): ISO from CTD PMID:18604206
- Ganab (glucosidase II alpha subunit): ISO from ClinVar PMID:25741868
- Gbe1 (1,4-alpha-glucan branching enzyme 1): ISO from ClinVar PMID:25741868
- Hnf1b (HNF1 homeobox B): ISO from ClinVar PMID:25741868
- Ift140 (intraflagellar transport 140): ISO from ClinVar PMID:22282595
- Ift80 (intraflagellar transport 80): ISO from CTD PMID:17468754
- Ins2 (insulin 2): ISO from CTD PMID:9879822
- Invs (inversin): ISO PMID:24586938
- Jag1 (jagged canonical Notch ligand 1): ISO from ClinVar PMID:25741868
- Kras (KRAS proto-oncogene, GTPase): ISO from ClinVar PMID:25741868
- Med13l (mediator complex subunit 13L): ISO from ClinVar PMID:25741868
- Msh6 (mutS homolog 6): ISO from ClinVar PMID:23047549
- Myo15a (myosin XVA): ISO from ClinVar PMID:21917145
- Notch2 (notch receptor 2): ISO from ClinVar PMID:16773578
- Nphp3 (nephrocystin 3): ISO PMID:18371931
- Nphp4 (nephrocystin 4): ISO from ClinVar PMID:12205563
- Otog (otogelin): ISO from ClinVar PMID:25741868
- Pex6 (peroxisomal biogenesis factor 6): ISO from ClinVar PMID:19877282
- Pkd1 (polycystin 1, transient receptor potential channel interacting): ISO from ClinVar PMID:10200984
- Pkd2 (polycystin 2, transient receptor potential cation channel): ISO from ClinVar PMID:10411676
- Pkhd1 (PKHD1 ciliary IPT domain containing fibrocystin/polyductin): ISO from ClinVar PMID:16133180
- Rnaseh2c (ribonuclease H2, subunit C): ISO from ClinVar PMID:16845400
- Rpgrip1l (Rpgrip1-like): ISO PMID:17558409
- Sdccag8 (SHH signaling and ciliogenesis regulator SDCCAG8): ISO from CTD PMID:20835237
- Sec63 (SEC63 protein translocation regulator): ISO from ClinVar PMID:25741868
- Slc34a3 (solute carrier family 34 member 3): ISO from ClinVar PMID:24176905
- Syn1 (synapsin I): ISO from ClinVar PMID:15071120
- Tmem67 (transmembrane protein 67): ISO from ClinVar PMID:19466712; ISO from CTD PMID:19508969; ISS from MouseDO
- Tsc1 (TSC complex subunit 1): ISO from ClinVar PMID:25741868
- Tsc2 (TSC complex subunit 2): ISO from ClinVar PMID:18854862
- Ttc21b (tetratricopeptide repeat domain 21B): ISO from ClinVar PMID:25741868; ISS from MouseDO
- Tyr (tyrosinase): ISO from ClinVar PMID:25577957
- Umod (uromodulin): ISO from ClinVar PMID:21868615
- Usp9x (ubiquitin specific peptidase 9, X-linked): ISO from ClinVar PMID:25741868
- Wdr35 (WD repeat domain 35): ISO from ClinVar PMID:25741868
- Xylt2 (xylosyltransferase 2): ISO from ClinVar PMID:26027496

Genes annotated directly: ISO from ClinVar (5):
Clcn5 Col7a1 Dync2h1 Pax2 Pcnt

Genes annotated directly: ISS from MouseDO (6):
- Lama5 (laminin subunit alpha 5)
- Slit2 (slit guidance ligand 2)
- Dnm2 (dynamin 2)
- Bicc1 (BicC family RNA binding protein 1)
- Ephb4 (EPH receptor B4)
- Robo1 (roundabout guidance receptor 1)

Further genes annotated to more specific terms (184):
Katnip, Gata3, Prkag2, C9, Incenp, Src, Dll4, Pdgfa, Vps33b, Tbx5, Timp1, Slc4a2, Onecut2, Mks1, Sod1, Gpbar1, Rpgrip1, Ren, Cdon, Slc41a1, Ddhd2, Pkhd1<pck>, Wt1, Nppb, Wwtr1,
Dkk3, Wdr19, Epas1, Dnhd1, Cntrl, Stat6, B9d2, Scaf4, Arl3, Tmem237, Serping1, Pot1, Nans, Havcr1, Kif14, Rlig1, Cyp4a2, B9d1, Rbm48, Mmp12, Itga3, Micall2, Brd4, Ahi1, Iqcb1,
Becn1, Cfb, Tmem107, Akt1, Gata4, Xpnpep3, Fto, Mmp1, Slc34a1, Pla2g4a, Lcn2, Hif1a, Pias1, Atf1, Arhgap29, Il1rn, Ager, Tctn2, Cyp4a1, Zfp423, Pparg, Lrp5, Crb2, Ptgs2, Kif3a,
Glis2, Cplane1, Cdkn1a, Parp6, Egfr, Robo2, Galnt12, Cacna1h, Slc6a8, Anks6<PKD>, Ofd1, Nf1, Eya1, Ptma, Hdac8, Tmem216, Ace, Kif7, Cftr, Tmsb4x, Armc9, Ift54, Itga8, Cdc25a, Ift88,
Tmem17, Tnc, Eln, Plcg1, Lrp6, Nipbl, Apoa1, Col4a4, Ptgs1, Hemgn, Ano5, Ift172, Nek8<lpkArc>, Pitx2, Ctsh, Gabrg2, Tulp3, Rangap1, Cd14, Fos, Kansl1, Shoc2, Mkks, Deup1, Mocos,
Dzip1l, Mn1, Pdia6, Tfap2a, Tmem67<wpk>, Sclt1, Nek8, Cyp4a3, Alg5, Cys1, Prkcsh, Rmnd1, Cep83, Tctn1, Greb1l, Dcdc2a, Nos3, Hdac6, Park7, Nexmif, Nphp1, Rps6kb1, Adamts9, Fam186b, Heatr6,
Bmp4, Agt, Tdrd7, Panx1, Pde6d, Fan1, C3, Myc, Setd2, Slc7a9, Tbck, Tmem218, Spp1, Sox5, Angpt2, Mmp9, Wnt4, Tbx18, Aqp1, Nek1, Mapkbp1, Cyp4a8, Pik3ca, Bglap, Lrp2,
Gnas, Mtor, Cep164, Ctsb, C2cd3, Nrp1, Inpp5e, Kat6b, Edn1
